GO term: double-stranded telomeric DNA binding
Species: Bos taurus
Database: Gene Ontology annotations
Description: Binding to double-stranded telomere-associated DNA.
Identifier: GO:0003691
Parent terms: is a double-stranded DNA binding; is a telomeric repeat DNA binding
Aspect: molecular function
Evidence codes: IBA biological aspect of ancestor; IEA electronic annotation

Genes annotated directly (7):
- APEX1 (apurinic/apyrimidinic endodeoxyribonuclease 1): enables, IEA
- HMBOX1 (homeobox containing 1): enables, IEA
- RAD50 (RAD50 double strand break repair protein): enables, IBA
- TERF1 (telomeric repeat binding factor 1): enables, IEA
- TERF2 (telomeric repeat binding factor 2): enables, IBA; IEA
- XRCC5 (X-ray repair cross complementing 5): contributes to, IEA
- XRCC6 (X-ray repair cross complementing 6): contributes to, IEA
